Organism: Mus musculus
Source: MSigDB 2026.2.Mm, Mammalian Phenotype Ontology

Members (10):
Ece1 Ednra Fgfr1 Foxi3 Gli2 Gsc Ift140 Prrx1 Tbx1 Tfap2a

Gene list: MP_ABSENT_TYMPANIC_RING
missing the bony ring at the ear canal to which the tympanic membrane is attached
Exact source: MP:0003138
